regulation of synapse organization
Homo sapiens, miEAA, miRPathDB GO Biological process mature

microRNAs (17):
hsa-miR-185-5p, hsa-miR-4667-5p, hsa-miR-200c-3p, hsa-miR-4700-5p, hsa-miR-1343-5p, hsa-miR-3150a-3p, hsa-miR-448, hsa-miR-3129-3p, hsa-miR-153-3p, hsa-miR-939-5p, hsa-miR-155-5p, hsa-miR-6763-5p, hsa-miR-6825-5p, hsa-miR-451a, hsa-miR-8089, hsa-miR-128-1-5p, hsa-miR-105-5p
